GO term: positive regulation of protein localization to early endosome
Species: Danio rerio
Database: Gene Ontology annotations
Description: Any process that activates or increases the frequency, rate or extent of protein localization to early endosome.
Identifier: GO:1902966
Synonyms: positive regulation of protein localisation in early endosome; positive regulation of protein localisation to early endosome; positive regulation of protein localization in early endosome; up regulation of protein localisation in early endosome; up regulation of protein localisation to early endosome; up regulation of protein localization in early endosome
Parent terms: is a regulation of protein localization to early endosome; is a positive regulation of protein localization to endosome
Regulates: positively regulates protein localization to early endosome
Aspect: biological process
Evidence codes: IBA biological aspect of ancestor

Genes annotated directly (2):
- msnb (moesin b): involved in, IBA
- msna (moesin a): involved in, IBA
